# ZNF454 (zinc finger protein 454)

Organism: Homo sapiens
Source: ChEA3 tissue library, cervix
Content: genes co-expressed with the factor in samples of this tissue

Co-expressed genes (300):
NDN, MAP1A, HEPH, OLFML3, METTL24, RNF144A, PAMR1, CTSO, RSPO1, PTGDR, LOC100421166, STON1, FAM162B, FAP, EMILIN1, PCDHGB7, ABCA6, MMP2, PCDHB5, SPON2, SELENOP, DCN, CPXM1, KCND2, PLPP4,
TMEM132D, VAT1L, ANGPTL2, LRFN5, RP11-798K23.5, CDO1, COL14A1, RP11-703I16.3, DCAF12L2, SPHKAP, PDZRN3, BRINP1, PCDHGA12, RP11-578F21.10, MAPK10, DOK5, LUM, SLC40A1, C1S, HOXD12, PCDHGA3, SNX9, CTSK, PCDHGA4, MAP6,
PTGFR, PCDHA6, PCDHGB4, CEMIP, PRRX1, COL24A1, WNT2, CYBRD1, GNG8, CNRIP1, CCDC178, PCDHB3, ADAM33, HOXD13, MTCL3, SALL1, ZEB1, TCEAL7, RASL12, WT1, SERPINF1, PCDHA7, EFEMP2, RBMXP4, TBC1D3E,
ZNF502, ISLR, FMOD, TMOD1, ACSS3, NLGN1, RAB9B, MAGEH1, TMEM200A, CNTNAP3P1, ABCA9, LRCH2, MXRA8, GNA14, TMEM204, PCDHA3, UBE2D3P3, SFRP1, GPC6, HSPB6, LL0XNC01-240C2.1, SNAP91, KCNK2, C14orf132, AMOT,
TCEAL2, PDGFRA, TMEM35A, SGIP1, XPNPEP2, CTHRC1, XG, PNMA8B, GRIA3, C1R, SERPING1, DIXDC1, PROS1, MAGED4, AKAP19, CLIP3, C8orf48, HYDIN2, FRZB, H2BW2, PCDHGA11, NIPAL2, MGP, SLC2A10, HPSE2,
FNDC4, PURG, PTN, CYS1, RND3, COL1A2, SGCD, POMC, BCL2L10, DPP4, TMEM215, MAGED4B, CALD1, FGF7, RP13-565O16.2, COL6A3, GPNMB, PKIG, LRRN4CL, CNTN4, SNCAIP, MAN1A1, HFM1, GPRASP2, TPST1,
KANK2, RET, GTF2IP4, NPR2, C1QTNF5, CDH13, MFAP4, AEBP1, TENM4, TEK, CDH11, CORO2B, EDA2R, SULF1, FAM20A, MEGF10, NR2F2, TMEM252, ZNF521, PCDHGB2, ADGRL4, NR0B1, LRRC66, CXCL12, MDK,
PAM, PCDH18, THBS2, TIMP2, FAM131B, RFX8, RXFP1, NEFM, ANKRD35, PKD2, EPS8, APPL2, THY1, TMSB15A, LRRC17, PCDHGA2, C1QTNF7, CD248, LTBP2, TRPA1, ATP5PBP5, HSD17B14, STMN2, MIMS2, SRPX2,
LRRN1, ALDH1A2, PDGFD, MFGE8, PCDHA2, PCDHB7, ASTN1, NAP1L3, ITM2B, ZNF135, CATSPERT, COL6A2, TRHDE, ALDH1A1, GPRASP1, SERP2, GTF2A1L, PBXIP1, ST8SIA2, TSPYL5, RBM24, CCL11, GSTA4, MMP16, PRR16,
CASP12, TMEM150C, MICU3, FIBIN, ANPEP, GSC, KIAA1755, TMEFF1, MAGEL2, FAM114A1, WBP1L, ZMAT4, LPAR1, GAS2, USP9YP21, GOLGA6L5P, BEND6, HOXA13, RP11-137N23.1, BEX4, BACE1, HSPB2, CLIC4, FAT3, RAB23,
KRTAP1-5, IL33, PTGES3P1, MMP3, SMPDL3A, ADAMTS7, SPOCK1, MITF, RP11-1180F24.1, F2R, PALLD, ADCY8, MOXD1, COL6A1, MAF, ZCCHC24, COL21A1, PWWP3B, HSPB2-C11orf52, KIDINS220, PLAAT5, SERINC1, CTTNBP2, PARVA, PLXDC2,
PCDHB4, PCDHGB3, ARMCX1, RP11-517P14.7, FBLN1, IL17RD, UBL3, MYZAP, JAM3, PGM5P4, DIRC1, ARHGAP24, CLIP2, ABCA8, SOBP, CNTN6, RP5-981L23.2, PRSS35, MFAP5, CAPN6, CLDN11, PDPN, SPATA18, CLDN23, AC026369.1
